Gene list: MP_ABNORMAL_OSTEOCLAST_MORPHOLOGY
Species: Mus musculus
Database: MSigDB 2026.2.Mm, Mammalian Phenotype Ontology
Description: any structural anomaly of the specialized phagocytic cells associated with the absorption and removal of the mineralized matrix of bone tissue
Exact source: MP:0004982

Members (178):
Adam8, Adipoq, Adrb2, Ager, Akr1a1, Ank, Ankrd11, Ano5, Atp2a2, Atp6v0d2, Atp6v1h, Bbln, C3, C3ar1, C5ar1, Camk4, Cartpt, Cav1, Ccl2, Ccn3, Ccr2, Cd40lg, Cd44, Cd47, Cd68,
Cebpb, Cemip, Ciita, Clcn7, Cldn18, Clec2d, Cnot3, Col10a1, Csf1, Csf1r, Ctsk, Ctsl, Cyp19a1, Cyp27b1, Dcstamp, Dkk2, Dmp1, Dpp3, Ebf1, Egr1, Esr1, Esrra, Fam210a, Farp2, Fblim1,
Fgfr3, Fos, Fosl2, Gab2, Gata1, Ggt1, Gnptab, Gpc3, Gpr55, Gpr68, Gsn, Gt(ROSA)26Sor, Gulo, Gulp1, Hcst, Hfe, Hivep3, Hspg2, Iapp, Ibsp, Id1, Idh2, Ifitm5, Ifnar1, Ifnb1,
Ifngr1, Igf2, Ighm, Il17rb, Il20ra, Il6, Il6st, Inpp4b, Inpp5d, Irak3, Irs1, Itgb3, Itln1, Jdp2, Kitl, Kl, Lep, Lepr, Lif, Lifr, Limd1, Lrp5, Lrrk1, Ly6a, Mc4r,
Mepe, Mir338, Mitf, Mmp2, Msx2, Mtnr1a, Ncor2, Nfe2, Nfkb1, Nfkb2, Nlrp3, Nos1, Nos2, Notch2, Notch3, Npr3, Npy2r, Ocstamp, Oscar, P2rx7, Pcdh7, Pdk4, Pex7, Pgr, Plcg2,
Plekhm1, Pmepa1, Postn, Ppard, Ptger2, Ptger4, Ptgs2, Pth, Pthlh, Ptprc, Ptpre, Rab33b, Rassf2, Rgs10, Rin3, Runx2, Sbno2, Selenow, Sfrp4, Sgpl1, Sh3bp2, Siglec15, Slc4a2, Snx10, Sostdc1,
Sparc, Spp1, Sqstm1, Stat1, Suco, Syk, Tcf7, Tcirg1, Thra, Thrb, Tlr4, Tm4sf19, Tmem178, Tmem64, Tnfrsf11a, Tnfrsf11b, Tnfsf11, Tnfsf14, Tob2, Traf6, Trpv5, Tyrobp, Vcp, Was, Wdr1,
Wrn, Xylt1, Zfp467
